ZNF442 (zinc finger protein 442)
Homo sapiens, ChEA3 tissue library, lung

Content: genes co-expressed with the factor in samples of this tissue

Co-expressed genes (299):
SNX18P3 SYNE2 AP000769.1 LRRC37A2 DNHD1 AOPEP RP11-619A10.1 SMG1 SMAD2 LGSN CPLANE1 SPDYE16 ALOX12P2 ANKRD20A5P NDUFS5P1 AC004022.8 KYNU POLR2J3 SMG1P5 RP11-274J7.3 BMS1P1 SLCO1C1 BX004987.1 NFAT5 NBEA
LDHAL6B RNF213 BMS1P22 ARL17B ANKRD18A AC018463.4 RP11-470B22.1 DUXAP9 ANKRD36 OR13H1 ESR2 ZNF780B SMG1P3 SF3A3P1 NPIPB9 RP11-367O10.1 VPS13A SSPOP DIP2C-AS1 ANKRD18B CTD-2571E19.3 RALGAPA1P1 LINC02210 OR13K1P RAB11FIP1P1
CCDC144A ZNF280D RP3-407E4.3 BIRC6 TAS2R3 NBPF22P VPS13C OR1AA1P ADAM32 MPV17L CSPG4P12 USP34 RP1-154J13.2 KANSL1 SPATA31G1 RP11-98J23.1 TRPM7 CTD-2146O16.1 TIGD1 CCDC144BP RP3-406A7.5 DNM1P51 PFN1P2 SMG1P1 FBXL20
RP11-453N18.1 CDY5P CDY9P BAZ2B SCAND3P1 MTUS1 GPR135 ALDH7A1P1 NPIPB4 CSPG4P11 NOPCHAP1 GEN1 NRDE2 BMS1P2 TYRO3P ZNF518A KCTD9P1 AKR1C1 RPL31P20 WDPCP TRPV1 RP11-748L13.2 VPS13B TAS2R30 ABCC2
TAS2R50 FRK MDM4 JAKMIP3 GLIS3 NDUFB4P2 ATP9B DDX18P5 SHPRH RP5-1049G16.4 SPATA6L ZNF207 PSMD10P1 DMXL2 ADAMTS10 RP11-745H7.1 MAMDC4 RGPD5 FTO TAS2R19 HERC2P9 NTRK3 AC073109.2 SBF2 DDI1
MTND5P19 SFXN5 PKD1L2 RPL6P7 ZNF75BP LRRC37A4P UHRF2P1 MORC4 FAM241A RP11-176H8.1 KCNJ13 SFT2D2 RPAP2 LRRC37A3 LINC01347 GCC2 SZT2 MBD5 RPL12P20 GJA6P ZNF780A EIF3FP1 TYW5 ZNG1A DENND11
NEDD4 HEATR5A NUTM2D RP11-419L9.1 NFX1 UBAP1L RP11-767L7.1 SMG1P6 SARM1 REV3L FDPSP7 AGO3 GTF2IP12 NUTM2A ZFP14 SFR1P1 RPL3P6 TBC1D8 TMEM161B ZNF621 INTU LRRC37BP1 RANBP17 FSIP2 AC007742.3
ELOCP26 GPATCH2L YAF2 DGCR5 YBX1P7 SPDYE5 ERVFRD-1 SRGAP1 POLR2J2 ATAD2B AKR1C2 LRIG2 OPHN1 RP11-504P24.3 EPB41L4A RP11-513D4.1 MAPK6P3 DNM1 ABCC3 LRRC37B ARID1B SMG1P7 RP11-241F15.10 SRRM1P3 RP11-289A15.1
RBM17P2 RRN3P1 CFLAR NUTM2B B4GALNT2 ZNF37BP N4BP2L2 BP-21264C1.1 SCAND2P ERVW-1 TBCK HERC2P3 ENOSF1 GABRE ATM AC156455.2 GK5 NBEAL1 ZNG1F CACNG8 ODF2L RP11-381O7.3 VMP1 TEX35 KANSL1L
POLR1HASP CLN5 HECTD4 CTD-2554C21.2 ARHGEF28 SNX18P12 SNX18P1Y ARL17A PROB1 PLD1 TAS2R20 DDHD1 ICE2 TOR1AIP2 ABI2 KPNA5 EID3 AC003989.4 TMEM45A RP11-484L7.2 DMAC2L SUPT16HP1 RAD51D MAPKAPK5 SLITRK5
PCDHA10 BMP2KL SHISA9 TAS2R63P CCDC57 SREK1 MED28P6 FBXO22 LRRTM2 ZNF658B CFAP54 RP11-18B3.2 ZNF154 NBPF12 MKLN1 ACSF3 BCAS3 UBN2 NAIP FAM228B PLA2R1 ATXN3 ZNF814 TRAPPC12 FLVCR1
ANKMY1 PRSS48 GTF2IP20 TAS2R18P NF1 FAM106A BLOC1S6 MIPOL1 SLC25A16 MLYCD ZNF675 RP11-9J18.1 ANKRD26 PAPLN MRNIP HERC2P2 SANBR STXBP4 TRIM66 C2orf92 RP11-550A18.1 ZNF891 CNTNAP3B ZNF562
